Gene list: histone exchange (GO:0043486)
Species: Drosophila melanogaster
Database: FlyEnrichr library GO Biological Process GeneRIF
Set type: genes linked to the term through PubMed papers that mention both

Genes (11):
192347, cal1, Cenp-C, Chd1, cid, dom, ham, hay, Rcc1, Sirt1, Tip60
